joubert syndrome
Homo sapiens, Enrichr library OMIM Expanded

Set type: genes associated with a disease
Resource: http://www.omim.org/downloads

Genes (85):
DRD2, ADRB2, NHERF1, CGA, ARL13B, HNF1B, NFKB1, AHR, MEN1, FOS, GNAS, ADCY2, JAK1, CREB1, CEBPA, EGFR, VIPR1, SMAD1, HMGA2, TSHR, NPHP1, PPP2CA, LHCGR, TFAP2A, BUB1,
RELA, ADORA2A, AXIN2, CTBP1, NR2F1, GIPC1, HNF4A, CTNNB1, HSP90AA1, RGS18, PPARA, KPNA2, ARNT, JAK2, OPRD1, ADCY5, THRA, CXCR2, HNF1A, ADCY1, PRKACA, CSNK2A1, AIP, HDAC2, GNAI2,
TSHB, INPP5E, GTF2B, CSNK2A2, RPGRIP1L, CAV1, STAT3, POU2F1, PTPN13, CDK1, CDX2, PIK3R1, AKAP13, CC2D2A, PLAG1, CREBBP, NCOR2, FUS, PTGIR, PTK2, DRD1, EP300, IQGAP1, CCND1, APC,
CAV3, ARHGEF4, CEP290, LHB, TMEM67, GNAQ, PTPRU, IGF1R, PTPRK, CRHR1
